# glycerophospholipid catabolic process

Organism: Homo sapiens
Source: Harmonizome dataset GO Biological Process Annotations 2015
Set type: biological process

The chemical reactions and pathways resulting in the breakdown of glycerophospholipids, any derivative of glycerophosphate that contains at least one O-acyl, O-alkyl, or O-alkenyl group attached to the glycerol residue. (Gene Ontology, GO_0046475)

Genes (7):
PNPLA8, SMPD4, ENPP2, ABHD12, INPP5F, PLA2G4C, LIPC

Link: http://amigo.geneontology.org/amigo/term/GO:0046475
